atopic dermatitis
Caenorhabditis elegans, Alliance of Genome Resources disease annotations

An allergic contact dermatitis that is a chronically relapsing inflammatory allergic response located in the skin that causes itching and flaking.

Identifier: DOID:3310
Synonyms: allergic dermatitis; ATOD; atopic dermatitides; atopic eczema; atopic neurodermatitides; atopic neurodermatitis
Parent terms: is a allergic contact dermatitis; is a Immediate Hypersensitivity; is a Genetic Skin Diseases
Evidence codes: IEA electronic annotation

Associated genes (28):
- F56A4.3 (GST N-terminal domain-containing protein): implicated via orthology, IEA based on GSTP1 (Hsa)
- soc-2 (Leucine-rich repeat protein soc-2): implicated via orthology, IEA based on SHOC2 (Hsa)
- ced-3 (Cell death protein 3 subunit p17): implicated via orthology, IEA based on Casp8 (Mmu)
- gst-1 (Glutathione S-transferase P): implicated via orthology, IEA based on GSTP1 (Hsa)
- csp-2 (Putative inactive caspase subunit p14): implicated via orthology, IEA based on CASP1 (Hsa)
- gst-23 (Glutathione S-transferase): implicated via orthology, IEA based on GSTM1 (Hsa), GSTP1 (Hsa)
- Y45G12C.3 (GST N-terminal domain-containing protein): implicated via orthology, IEA based on GSTP1 (Hsa)
- daf-12 (Nuclear hormone receptor HR3;Nuclear hormone receptor family member daf-12): implicated via orthology, IEA based on VDR (Hsa)
- ocr-2 (Ion transport domain-containing protein): implicated via orthology, IEA based on Trpv3 (Mmu)
- gst-25 (Glutathione S-transferase): implicated via orthology, IEA based on GSTP1 (Hsa)
- F46H5.4 (C2 DOCK-type domain-containing protein): implicated via orthology, IEA based on DOCK8 (Hsa)
- nhr-141 (Nuclear Hormone Receptor family): implicated via orthology, IEA based on NR1I2 (Hsa)
- nfki-1 (ANK repeat-containing protein nipk-1): implicated via orthology, IEA based on Nfkbiz (Mmu)
- ocr-4 (Ion transport domain-containing protein): implicated via orthology, IEA based on Trpv3 (Mmu)
- nhr-168 (Nuclear Hormone Receptor family): implicated via orthology, IEA based on NR1I2 (Hsa)
- adm-4 (Disintegrin and metalloproteinase domain-containing protein 17 homolog): implicated via orthology, IEA based on Adam17 (Mmu)
- gst-10 (Glutathione S-transferase P 10;glutathione transferase): implicated via orthology, IEA based on GSTM1 (Hsa), GSTP1 (Hsa)
- nhr-48 (Nuclear hormone receptor family member nhr-48;Nuclear receptor domain-containing protein): implicated via orthology, IEA based on VDR (Hsa)
- C29A12.6 (VWFA domain-containing protein): implicated via orthology, IEA based on COL6A5 (Hsa)
- sta-1 (Signal transducer and activator of transcription 1): implicated via orthology, IEA based on STAT6 (Hsa)
- F25D1.3 (Interleukin-17): marker via orthology, IEA based on IL17F (Hsa)
- gst-41 (glutathione transferase): implicated via orthology, IEA based on GSTP1 (Hsa)
- csp-1 (Caspase A subunit p16): implicated via orthology, IEA based on CASP1 (Hsa)
- osm-9 (Ion transport domain-containing protein): implicated via orthology, IEA based on Trpv3 (Mmu)
- ocr-1 (ANK_REP_REGION domain-containing protein;Ion transport domain-containing protein): implicated via orthology, IEA based on Trpv3 (Mmu)
- cdh-8 (Cadherin domain-containing protein): implicated via orthology, IEA based on PCDH1 (Hsa)
- F56A4.4 (GST N-terminal domain-containing protein): implicated via orthology, IEA based on GSTP1 (Hsa)
- R193.2 (VWFA domain-containing protein): implicated via orthology, IEA based on COL6A5 (Hsa)
